Organism: Homo sapiens
Source: Gene Ontology annotations
Aspect: biological process
Evidence codes: ISS sequence or structural similarity

Genes annotated directly (1):
- MFSD2A (MFSD2 lysolipid transporter A, lysophospholipid): acts upstream of, ISS (happens during neonate stage; part of brain development; occurs in endothelial blood brain barrier)

GO term: regulation of phosphatidylethanolamine metabolic process
Any process that modulates the frequency, rate or extent of phosphatidylethanolamine metabolic process.
Identifier: GO:0150175
Parent terms: is a regulation of phospholipid metabolic process
Regulates: regulates phosphatidylethanolamine metabolic process
